muscle contraction (GO:0006936)
Rattus norvegicus, miEAA, GO Annotations indirect mature

microRNAs (6):
- rno-miR-21-5p
- rno-miR-23a-3p
- rno-miR-27a-3p
- rno-miR-293-5p
- rno-miR-29c-3p
- rno-miR-338-3p
